female genitalia development
Gallus gallus, Gene Ontology annotations

The process whose specific outcome is the progression of the female genitalia over time, from formation to the mature structure.

Identifier: GO:0030540
Synonyms: female genital development
Parent terms: is a genitalia development; part of female sex differentiation
Child terms with annotated genes: vagina development (2)
Aspect: biological process
Evidence codes: IEA electronic annotation; ISS sequence or structural similarity

Genes annotated directly (3):
- NPR2 (natriuretic peptide receptor 2): involved in, IEA
- STRA6 (stimulated by retinoic acid 6): involved in, IEA
- TBX3 (T-box transcription factor 3): involved in, IEA; ISS

Further genes annotated to more specific terms (2):
- LHX1 (LIM homeobox 1)
- LRP2 (LDL receptor related protein 2)
